Organism: Homo sapiens
Source: miEAA, NPInter mature

microRNAs (3):
- hsa-miR-129-5p
- hsa-miR-138-2-3p
- hsa-miR-431-5p

microRNA set: PPIAP2
